Structure: MSppppp
Species: Caenorhabditis elegans
Database: WormBase anatomy annotations
Description: embryonic cell
Identifier: WBbt:0006016
Parent terms: is a embryonic cell

Genes expressed here (3):
- hlh-2 (Helix-loop-helix protein hlh-2): WBPaper00002826
- egl-18 (Putative transcription factor egl-18): WBPaper00004833
- elt-6 (Transcription factor elt-6): WBPaper00040986; WBPaper00004833

Genes expressed here: WBPaper00040986 (19):
- C25D7.10 (TPT domain-containing protein)
- cdc-5L (Cell division cycle 5-like protein)
- ceh-21 (Homeobox protein ceh-21)
- ceh-41 (Homeobox domain-containing protein)
- die-1 (C2H2-type domain-containing protein)
- egl-27 (Egg-laying defective protein 27;GATA-type domain-containing protein)
- hlh-1 (Myoblast determination protein 1 homolog)
- hnd-1 (Hand transcription factor 1)
- lin-26 (Transcription factor lin-26)
- myrf-2 (Myelin regulatory factor homolog 2, N-terminal)
- nhr-49 (NR LBD domain-containing protein;Nuclear hormone receptor family member nhr-49)
- pal-1 (Homeobox protein pal-1)
- R144.3 (C2H2-type domain-containing protein)
- saeg-2 (Suppressor of activated egl-4 protein 2)
- sdz-28 (BTB domain-containing protein)
- sup-37 (C2H2-type domain-containing protein)
- tbx-8 (T-box transcription factor tbx-8)
- tbx-9 (T-box transcription factor tbx-9)
- zip-8 (bZIP transcription factor 8)
